# PMC6547541-13059 2019 1713 MOESM2 ESM.xlsx-Eig DN-Unnamed 69

Organism: Homo sapiens
Source: Enrichr library Rummagene signatures
Set type: gene sets mined from supplementary tables of open-access papers
Resource: https://rummagene.com/

Labelled down (17):
PROX1, SERPINB1, SLC9A1, SMAD6, SMARCD1, SMO, SPATA13, TARBP2, TLR3, TNFRSF10A, TNFRSF10B, TNFRSF10C, TNFRSF10D, TNNI2, TPD52L1, TRAF4, TRPM4

Study: PMC6547541
